Disease: nephronophthisis 13
Species: Rattus norvegicus
Database: Rat Genome Database disease ontology annotations
Description: A nephronophthisis that has material basis in homozygous or compound heterozygous mutation in the WDR19 gene on chromosome 4p14.
Identifier: DOID:0111121
Synonyms: NPHP13
Parent terms: is a nephronophthisis
Evidence codes: ISO sequence orthology

Genes annotated directly (1):
- Wdr19 (WD repeat domain 19): ISO from OMIM; ISO from ClinVar PMID:16199547; ISO PMID:22019273; 1 more
